BIOCARTA_SRCRPTP_PATHWAY
Homo sapiens, MSigDB 2026.2.Hs, BioCarta pathways

Activation of Src by Protein-tyrosine phosphatase alpha. Progression through the cell cycle is accompanied by activation of the proto-oncogene c-Src, a protein tyrosine kinase. Overexpression of Src leads to tyrosine phosphorylation of multiple protein substrates and cellular transformation. During interphase the Src protein folds back upon itself to stay in the inactive state, with a phophotyrosine residue in one domain at Tyrosine 529 bound by an SH2 domain in the same protein. Activation of c-Src involves protein-tyrosine phosphatase alpha (PTP-alpha, or RPTP-alpha), a transmembrane protein with a cytoplasmic phosphatase domain. A variety of evidence has indicated that PTP-alpha dephosphorylates c-Src at Tyr529, allowing Src to open up and become activated, and that this activation occurs in association with mitosis. To activate Src, PTP-alpha must first open up the folded Src through binding itself to the phosphorylated Src domain, a process blocked by binding of Grb-2 to PTP-alpha at phosphorylated Tyr789. PTP-alpha phosphorylated at Tyr789 also binds to the Src SH2 domain, causing the Src structure to open at Src Tyr529 to become available for dephosphorylation. During mitosis the mitotic kinase Cdc-2 phosphorylates Src, along with other cellular substrates, and in so doing makes Src more prone PTP-alpha dephosphorylation and activation. The activity of PTP-alpha toward Src is also regulated by phosphorylation of PTP-alpha by protein kinase C at serines 180 and 204, releasing the inhibition of PTP-alpha by Grb-2. In the normal cell cycle, Src activity is down-regulated after cell division through dephosphorylation by protein phosphatases and phosphorylation by Csk (C-terminal src kinase) and PTP-alpha dephoshorylation returns the cycle to its interphase condition. The regulation of Src activity during mitosis demonstrates how protein phosphorylation can shifts the delicate equilibrium of molecular interactions and cellular responses.

Members (11):
CCNB1, CDC25A, CDC25B, CDC25C, CDK1, CSK, GRB2, PRKCA, PRKCB, PTPRA, VPS16
